# Regulation of Inflammatory Response to Antigenic Stimulus (GO:0002861)

Organism: Homo sapiens
Source: Enrichr library GO Biological Process 2026
Set type: genes annotated to a Gene Ontology biological process
Resource: http://www.geneontology.org/

Genes (23):
RHBDF2 GNAS FYN FURIN SYK SRC PLA2G2D LYN YES1 PRKAR2B HCK TREM2 PRKAR2A PLCG1 PLK2 MAPK14 KARS1 FGR CD81 MKRN2 PRKAR1A PRKAR1B HLA-DRB1
